intrinsic cardiomyopathy
Homo sapiens, Alliance of Genome Resources disease annotations

A cardiomyopathy that is characterized as weakness in the muscle of the heart that is not due to an identifiable external cause.

Identifier: DOID:0060036
Parent terms: is a cardiomyopathy
Child terms with annotated genes: arrhythmogenic right ventricular cardiomyopathy (24); left ventricular noncompaction (18); arrhythmogenic biventricular cardiomyopathy (1); hypertrophic cardiomyopathy (125); dilated cardiomyopathy (250); long QT syndrome (28); restrictive cardiomyopathy (28)
Further genes annotated only to more specific terms: 379
Evidence codes: IEA electronic annotation; IEP expression pattern

Associated genes (25):
- CCT3 (chaperonin containing TCP1 subunit 3): implicated via orthology, IEA based on CCT3 (Dme)
- CCT4 (chaperonin containing TCP1 subunit 4): implicated via orthology, IEA based on CCT4 (Dme)
- CCT5 (chaperonin containing TCP1 subunit 5): implicated via orthology, IEA based on CCT5 (Dme)
- CCT6A (chaperonin containing TCP1 subunit 6A): implicated via orthology, IEA based on CCT6 (Dme)
- CCT6B (chaperonin containing TCP1 subunit 6B): implicated via orthology, IEA based on CCT6 (Dme)
- CCT7 (chaperonin containing TCP1 subunit 7): implicated via orthology, IEA based on CCT7 (Dme)
- DAAM1 (dishevelled associated activator of morphogenesis 1): implicated via orthology, IEA based on Daam1 (Mmu)
- DSG2 (desmoglein 2): implicated via orthology, IEA based on Dsg2 (Mmu)
- MRPS2 (mitochondrial ribosomal protein S2): implicated via orthology, IEA based on mRpS2 (Dme)
- MRPS33 (mitochondrial ribosomal protein S33): implicated via orthology, IEA based on mRpS33 (Dme)
- MYH7 (myosin heavy chain 7): marker, IEP PMID:27249171
- NPPA (natriuretic peptide A): marker, IEP PMID:27249171
- RPL27A (ribosomal protein L27a): implicated via orthology, IEA based on RpL27A (Dme)
- RPL5 (ribosomal protein L5): implicated via orthology, IEA based on RpL5 (Dme)
- RPLP1 (ribosomal protein lateral stalk subunit P1): implicated via orthology, IEA based on RpLP1 (Dme)
- RPS13 (ribosomal protein S13): implicated via orthology, IEA based on RpS13 (Dme)
- RPS15A (ribosomal protein S15a): implicated via orthology, IEA based on RpS15Aa (Dme)
- RPS17 (ribosomal protein S17): implicated via orthology, IEA based on RpS17 (Dme)
- RPS3 (ribosomal protein S3): implicated via orthology, IEA based on RpS3 (Dme)
- RPS3A (ribosomal protein S3A): implicated via orthology, IEA based on RpS3A (Dme)
- RPS5 (ribosomal protein S5): implicated via orthology, IEA based on RpS5a (Dme)
- TNNT1 (troponin T1, slow skeletal type): implicated via orthology, IEA based on up (Dme)
- TNNT2 (troponin T2, cardiac type): implicated via orthology, IEA based on up (Dme)
- TNNT3 (troponin T3, fast skeletal type): implicated via orthology, IEA based on up (Dme)
- TRAF6 (TNF receptor associated factor 6): marker, IEP PMID:27249171
